Gene set: PMC10236705-12967 2023 4076 MOESM9 ESM.pdf-0-TP53 TP53
Species: Homo sapiens
Database: Enrichr library Rummagene transcription factors
Study: PMC10236705
Set type: gene sets mined from supplementary tables of open-access papers
Resource: https://rummagene.com/

Genes (21):
- ARID1A (AT-rich interaction domain 1A)
- ATR (ATR checkpoint kinase)
- ATRX (ATRX chromatin remodeler)
- BRCA2 (BRCA2 DNA repair associated)
- CDK12 (cyclin dependent kinase 12)
- ERBB2 (erb-b2 receptor tyrosine kinase 2)
- ESR1 (estrogen receptor 1)
- FAT1 (FAT atypical cadherin 1)
- KMT2C (lysine methyltransferase 2C)
- KMT2D (lysine methyltransferase 2D)
- KRAS (KRas proto-oncogene, GTPase)
- LRP1B (LDL receptor related protein 1B)
- NF1 (neurofibromin 1)
- PIK3CA (phosphatidylinositol-4,5-bisphosphate 3-kinase catalytic subunit alpha)
- PRKDC (protein kinase, DNA-activated, catalytic subunit)
- PTEN (phosphatase and tensin homolog)
- PTPRD (protein tyrosine phosphatase receptor type D)
- RB1 (RB transcriptional corepressor 1)
- SLX4 (SLX4 structure-specific endonuclease subunit)
- SPTA1 (spectrin alpha, erythrocytic 1)
- TRRAP (transformation/transcription domain associated protein)
